Organism: Homo sapiens
Source: ChEA3 tissue library, fibroblast
Content: genes co-expressed with the factor in samples of this tissue

Co-expressed genes (300):
VGLL3, PCGF5, SASH1, VDR, PRRX1, RECK, ARHGAP29, CYBRD1, RPS6KA2, IL1R1, ESYT2, ERCC6, THBS2, EMP1, NPR2, TBC1D2B, CCDC80, SH3D19, EVC, GNG12, SETD7, FBN1, CNTN3, PLSCR4, MAN1A1,
CD109, EFEMP1, ADAM33, FBLN2, SLIT3, TRAM2, ARHGAP21, XG, AHNAK, EPHB6, GBE1, SLC9D1, ATP8B2, RP4-631H13.6, FN1, AOX1, YAP1, JAK1, C1RL, STAT6, VIT, FAM20B, ZHX3, SNX33, NEK9,
TGFBR3, LYNX1, DLST, RAB3GAP1, PTX3, RP11-90P5.1, FKBP9, HLA-DPA1, FTLP4, ZBTB47, DDR2, ERGIC1, GCNT1, STEAP1, RPL5P13, EHBP1, MYO1E, PLPP3, CXCL12, TIMP2, DPYD, TNS2, ALDH1L2, LRRFIP2, TTC7A,
MYOF, CEMIP, PAM, CYTH3, EBF3, BMPER, SPOCK1, APLP2, NRP1, AKR1C3, TGFBR2, PTGFR, SMARCA2, STXBP5, EPS8, GPNMB, NOTCH2, RAD23B, PCDHGA12, C6orf89, HEG1, AL662852.1, AL929561.1, BX248413.1, CR388407.1,
CR547123.1, CR933783.1, LAMB2, CTIF, DNAJC13, AHR, SNX9, PDGFRB, TLR4, SEMA3C, OSR2, MEDAG, RP11-402J6.3, EHBP1L1, AC006461.2, CLMP, LRRN4CL, TEAD1, STS, GABRE, AC074338.4, APPL2, LAMC1, ATP11B, FAM204BP,
NIFKP9, ENPP2, HSPG2, EMILIN2, RP1-196A12.1, SVEP1, PLA2R1, SYNE3, IL17C, LRP1, CACNA1C, KCTD12, NPR3, FSTL1, ADCY7, COL6A1, PLEKHG4, NDUFB4P8, SULF1, NFIX, BRI3BPP1, EEF1DP2, RP11-420K14.6, AC083875.2, LAMA4,
NID1, CD99L2, MED13L, ARHGAP35, CNNM1, KIRREL1, ADAMTSL1, PEAK1, KANK2, NFASC, DENND5A, FAM13B, NFATC4, ABC8-43014700C16.1, SNX29, KCNK2, CTDSP1, ADCY3, ANPEP, ST6GALNAC6, FAM120A, ADGRD1, TRAK1, THNSL2, NCOA7,
ADM, CBX7, ZMYND11, ZNF395, HTRA1, NBR1, SWAP70, AHNAK2, AC138969.4, MLLT6, RIPK3, POLK, ANKHD1-EIF4EBP3, RP11-616K22.1, MYO1D, ZNF407, ACE, EPDR1, SGMS2, SEC24D, BACE1, CTSZ, CTC-412M14.5, CNOT12, CTDSP2,
HDAC7, COL1A2, IGIP, MOXD1, PTGIS, PRUNE2, TBC1D5, RP11-350J20.9, COLEC12, MR1, ZFP91, TAS2R19, AC003989.3, UBR3, HYCC1, ANKIB1, TMEM119, SLC35E2B, TEX261, SNED1, ECM2, DAAM2, RASSF8, PPL, FYN,
RALGPS2, FOSL2, IQGAP1, FLRT2, CPXM2, SLFN5, PDE4DIP, ACVRL1, ALPK2, MTCO3P38, NDST1, TMEM43, ANKRD29, MT1DP, GRIA3, MTND6P32, MXRA7, ABI3BP, DUSP8P5, NIPAL2, METRNL, NEK7, NBPF10, VIM, DOCK10,
MSL1, WIPF1, MME, GLUL, VSTM4, GAS1, RP11-525G12.1, ASXL1, PLXND1, KIF13A, COL16A1, MBNL1, MYRIP, ADGRA2, WDR11, ZNF664, PABPC4, SPAG9, RABGAP1, CRLF1, KMT5A, APOL3, RP11-629O1.4, ZBTB4, APAF1,
IRX5, PDGFRA, MRC2, CH17-472G23.4, KITLG, ADAMTSL4, MEOX2, HMGB1P24, ZCCHC24, SHOX2, S100A4, ACSS1, PTPN13, PTPRM, PLAGL1, CSF1, JDP2, MED13P1, TNS1, BCL2L2, CAVIN1, RHOQ, APBB1IP, H6PD, TEP1

Transcription factor: TBX18 (T-box transcription factor 18)
